microRNA set: sodium-dependent multivitamin transmembrane transporter activity (GO:0008523)
Species: Homo sapiens
Database: miEAA, GO Annotations indirect mature

microRNAs (43):
- hsa-miR-4802-5p
- hsa-miR-877-3p
- hsa-miR-636
- hsa-miR-4712-3p
- hsa-miR-577
- hsa-miR-424-3p
- hsa-miR-98-5p
- hsa-let-7f-5p
- hsa-miR-6085
- hsa-miR-1294
- hsa-let-7i-5p
- hsa-miR-3529-5p
- hsa-miR-3148
- hsa-miR-6124
- hsa-let-7b-5p
- hsa-let-7c-5p
- hsa-miR-6134
- hsa-miR-4524a-3p
- hsa-miR-6851-5p
- hsa-miR-6831-5p
- hsa-miR-4327
- hsa-let-7e-5p
- hsa-let-7d-5p
- hsa-miR-3138
- hsa-miR-4500
- hsa-miR-379-5p
- hsa-miR-7854-3p
- hsa-miR-24-3p
- hsa-miR-3662
- hsa-miR-6813-5p
- hsa-let-7a-5p
- hsa-miR-1252-3p
- hsa-miR-27b-3p
- hsa-let-7g-5p
- hsa-miR-4458
- hsa-miR-548c-3p
- hsa-miR-3184-5p
- hsa-miR-6515-3p
- hsa-miR-4524b-3p
- hsa-miR-3689d
- hsa-miR-139-3p
- hsa-miR-423-5p
- hsa-miR-3927-3p
